Organism: Sus scrofa
Source: Gene Ontology annotations
Aspect: biological process
Evidence codes: IBA biological aspect of ancestor; IEA electronic annotation

Genes annotated directly (4):
- ARG2 (arginase 2): involved in, IEA
- CCR2 (C-C motif chemokine receptor 2): involved in, IEA
- IL27RA (interleukin 27 receptor subunit alpha): involved in, IBA
- IL29 (interleukin 29 (interferon, lambda 1)): involved in, IEA

Further genes annotated to more specific terms (4):
- IFNB1 (interferon beta 1)
- TBX21 (T-box transcription factor 21)
- ANXA1 (annexin A1)
- ASCL2 (achaete-scute family bHLH transcription factor 2)

GO term: negative regulation of type 2 immune response
Any process that stops, prevents, or reduces the frequency, rate, or extent of a type 2 immune response.
Identifier: GO:0002829
Synonyms: down regulation of type 2 immune response; down-regulation of type 2 immune response; downregulation of type 2 immune response
Parent terms: is a regulation of type 2 immune response; is a negative regulation of immune response
Regulates: negatively regulates type 2 immune response
Child terms with annotated genes: negative regulation of T-helper 2 cell differentiation (2); negative regulation of T-helper 2 cell cytokine production (2)
